# positive regulation of gene expression, epigenetic

Organism: Arabidopsis thaliana
Source: Gene Ontology annotations
Aspect: biological process
Evidence codes: IPI physical interaction

An epigenetic process that increases gene expression at specific genomic regions through chromatin remodeling either by modifying higher order chromatin fiber structure, nucleosomal histones, or the cytosine DNA demethylation.

Genes annotated directly (1):
- UBP5 (ubiquitin-specific protease 5): involved in, IPI with AT3G61320, GAF1 PMID:38253560

Further genes annotated to more specific terms (9):
- CLF (SET domain-containing protein)
- EMF1 (embryonic flower 1 (EMF1))
- FIE (Transducin/WD40 repeat-like superfamily protein)
- AT1G05910 (cell division cycle protein 48-related / CDC48-like protein)
- WDR5a (Transducin/WD40 repeat-like superfamily protein)
- B160 (protein B160)
- WDR5b (Transducin/WD40 repeat-like superfamily protein)
- AT1G71730 (uncharacterized protein)
- AT3G15120 (P-loop containing nucleoside triphosphate hydrolases superfamily protein)

Identifier: GO:0141137
Synonyms: activation of gene expression, epigenetic; up regulation of gene expression, epigenetic; up-regulation of gene expression, epigenetic; upregulation of gene expression, epigenetic
Parent terms: is a positive regulation of gene expression; is a epigenetic regulation of gene expression
Child terms with annotated genes: transcription initiation-coupled chromatin remodeling (9)
